ULK4 (Homo sapiens): relations recorded in curated interaction databases

ULK4 interacts with ANKRD40 (IntAct/BioGRID) [PMID 28514442, 33961781]; APP (BioGRID) [PMID 21832049]; ATAD3B (IntAct/BioGRID) [PMID 32707033]; BAG5 (IntAct/BioGRID) [PMID 32707033]; BAG6 (IntAct/BioGRID) [PMID 32707033]; DISC1 (IntAct) [PMID 31413325]; DUXAP9 (BioGRID) [PMID 30515972]; ERC1 (IntAct/BioGRID) [PMID 32707033]; FKBP8 (IntAct/BioGRID) [PMID 32707033]; HSPBP1 (IntAct/BioGRID) [PMID 32707033]; ISYNA1 (IntAct/BioGRID) [PMID 32707033]; MTR (IntAct/BioGRID) [PMID 32707033]; NDUFA4 (IntAct/BioGRID) [PMID 32707033]; RHOT2 (IntAct/BioGRID) [PMID 32707033]; RPL7A (IntAct/BioGRID) [PMID 30021884]; SMURF1 (BIND) [PMID 15761153]; SQSTM1 (IntAct/BioGRID) [PMID 32707033]; STK36 (IntAct/BioGRID) [PMID 32707033]; SUGT1 (IntAct/BioGRID) [PMID 32707033]; SULT1A3 (BioGRID) [PMID 22939629]; SULT1A4 (BioGRID) [PMID 22939629]; TOP3B (BioGRID) [PMID 35748872]; UBE2V1 (BioGRID) [PMID 22939629]; UBL4A (IntAct/BioGRID) [PMID 32707033]; VIRMA (BioGRID) [PMID 29507755].
ULK4 interacts with YWHAQ (IntAct/BioGRID) [PMID 21988832]; ZW10 (IntAct/BioGRID) [PMID 32707033].